# 352 min post first-cleavage Ce

Organism: Caenorhabditis elegans
Source: WormBase development annotations

The time period encompassing the 352nd minute post first cleavage at 20 Centigrade with respect to Sulston's lineage tree.

Genes expressed at this stage: WBPaper00040986 (57):
- alr-1 (Homeobox ARX homolog alr-1)
- ama-1 (DNA-directed RNA polymerase II subunit RPB1)
- attf-4 (AT hook-containing protein attf-4)
- C25D7.10 (TPT domain-containing protein)
- C50F7.5 (Basic proline-rich protein)
- cdc-5L (Cell division cycle 5-like protein)
- ceh-16 (Homeobox protein engrailed-like ceh-16)
- ceh-21 (Homeobox protein ceh-21)
- ceh-41 (Homeobox domain-containing protein)
- ceh-43 (Homeobox domain-containing protein;Homeobox protein ceh-43)
- ceh-6 (Homeobox protein ceh-6)
- cep-1 (Transcription factor cep-1)
- cnd-1 (Neurogenic differentiation factor 1)
- dhhc-10 (Palmitoyltransferase)
- die-1 (C2H2-type domain-containing protein)
- dsl-1 (Delta-like protein dsl-1)
- egl-27 (Egg-laying defective protein 27;GATA-type domain-containing protein)
- egl-5 (Homeobox protein egl-5)
- elt-1 (GATA-type domain-containing protein;Transcription factor elt-1)
- elt-6 (Transcription factor elt-6)
- eor-1 (C2H2-type domain-containing protein;Zinc finger protein)
- F21D5.9 (C2H2-type domain-containing protein)
- fkh-4 (Forkhead box protein fkh-4)
- gadr-1 (pseudo)
- ges-1 (Gut esterase 1)
- glp-1 (glp-1/Notch intracellular domain)
- lin-26 (Transcription factor lin-26)
- lin-32 (Protein lin-32)
- lin-39 (Homeobox protein lin-39)
- lsy-27 (Zinc finger protein lsy-27)
- mab-5 (Homeobox protein mab-5)
- madf-10 (MADF domain-containing protein)
- mnm-2 (Zinc finger protein mnm-2)
- moe-3 (CCCH-type zinc finger protein moe-3)
- myrf-2 (Myelin regulatory factor homolog 2, N-terminal)
- nfyb-1 (Nuclear transcription factor Y subunit nfyb-1)
- nhr-171 (Nuclear receptor domain-containing protein)
- nhr-23 (Nuclear hormone receptor family member nhr-23)
- nhr-25 (Nuclear hormone receptor family member nhr-25)
- nhr-49 (NR LBD domain-containing protein;Nuclear hormone receptor family member nhr-49)
- nhr-68 (NR LBD domain-containing protein;Nuclear hormone receptor family member nhr-68)
- nhr-69 (Nuclear hormone receptor family member nhr-69)
- pal-1 (Homeobox protein pal-1)
- pgp-3 (Multidrug resistance protein pgp-3)
- pha-4 (Defective pharyngeal development protein 4)
- R144.3 (C2H2-type domain-containing protein)
- rad-54.L2 (Helicase ARIP4;Helicase ATP-binding domain-containing protein)
- rbm-26 (C3H1-type domain-containing protein;RRM domain-containing protein)
- saeg-2 (Suppressor of activated egl-4 protein 2)
- sdz-28 (BTB domain-containing protein)
- sup-37 (C2H2-type domain-containing protein)
- swsn-7 (ARID domain-containing protein;SWI/SNF chromatin remodeling complex subunit swsn-7)
- tbx-8 (T-box transcription factor tbx-8)
- tps-2 (Alpha,alpha-trehalose-phosphate synthase;Trehalose-6-phosphate phosphatase C-terminal domain-containing protein)
- ttx-3 (LIM/homeobox protein ttx-3)
- unc-130 (Forkhead box protein unc-130)
- zip-8 (bZIP transcription factor 8)

Identifier: WBls:0000463
Parent terms: is a occurrent; is a C. elegans life stage occurring during bean embryo; part of bean embryo Ce
